regulation of mitotic spindle elongation (spindle phase three)
Candidozyma auris, Gene Ontology annotations

Any process that modulates the frequency, rate or extent of the cell cycle process in which the distance is lengthened between poles of the mitotic spindle during mitotic anaphase B (spindle phase three).

Identifier: GO:0110162
Parent terms: is a regulation of mitotic spindle elongation; is a regulation of mitotic spindle organization
Regulates: regulates mitotic spindle elongation (spindle phase three)
Aspect: biological process
Evidence codes: IEA electronic annotation

Genes annotated directly (1):
- B9J08_001297: acts upstream of or within, IEA
